Organism: Homo sapiens
Source: Gene Ontology annotations
Aspect: biological process
Evidence codes: IDA direct assay

Genes annotated directly (1):
- TMED2 (transmembrane p24 trafficking protein 2): involved in, IDA (has regulation target STING1) PMID:30540941

Further genes annotated to more specific terms (1):
- INSIG1 (insulin induced gene 1)

GO term: regulation of cargo loading into COPII-coated vesicle
Any process that modulates the frequency, rate or extent of cargo loading into COPII-coated vesicle.
Identifier: GO:1901301
Synonyms: regulation of cargo loading into COPII vesicle; regulation of cargo selection into COPII-coated vesicle
Parent terms: is a regulation of intracellular transport
Regulates: regulates COPII-coated vesicle cargo loading
Child terms with annotated genes: negative regulation of cargo loading into COPII-coated vesicle (1)
